GO term: negative regulation of protein glutathionylation
Species: Rattus norvegicus
Database: Gene Ontology annotations
Description: Any process that decreases the rate, frequency, or extent of protein glutathionylation. Protein glutathionylation is the protein modification process in which a glutathione molecule is added to a protein amino acid through a disulfide linkage.
Identifier: GO:0010734
Synonyms: negative regulation of protein amino acid glutathionylation
Parent terms: is a regulation of protein glutathionylation; is a negative regulation of protein modification process
Regulates: negatively regulates protein glutathionylation
Aspect: biological process
Evidence codes: ISS sequence or structural similarity

Genes annotated directly (1):
- Fxyd1 (FXYD domain-containing ion transport regulator 1): involved in, ISS
